GO term: regulation of neutrophil apoptotic process
Species: Mus musculus
Database: Gene Ontology annotations
Description: Any process that modulates the frequency, rate, or extent of neutrophil apoptotic process.
Identifier: GO:0033029
Parent terms: is a regulation of immune system process; is a regulation of myeloid cell apoptotic process; is a regulation of leukocyte apoptotic process
Regulates: regulates neutrophil apoptotic process
Child terms with annotated genes: negative regulation of neutrophil apoptotic process (4); positive regulation of neutrophil apoptotic process (5)
Aspect: biological process
Evidence codes: IMP mutant phenotype

Genes annotated directly (1):
- Slc7a11 (solute carrier family 7 (cationic amino acid transporter, y+ system), member 11): acts upstream of or within, IMP PMID:17200146

Further genes annotated to more specific terms (9):
Anxa1, Cd44, Cxcr2, Fcgr2b, Hcar2, Il18, Itpkb, Pik3cb, Pik3cd
